# RISC complex (GO:0016442)

Organism: Caenorhabditis elegans
Source: WormEnrichr library GO Cellular Component GeneRIF Predicted zscore
Set type: genes predicted for the term from their co-expression with genes already linked to it

Genes (200):
ama-1, ani-1, apc-1, apc-17, arid-1, aspm-1, athp-1, atm-1, attf-3, B0511.12, bath-19, bltp-2, btf-1, C14B1.7, C32D5.10, C50B6.3, C50F2.2, cand-1, cbd-1, cdk-2, cdt-2, ced-3, ced-9, chs-1, citk-2,
clk-2, cmtr-1, cnk-1, cye-1, cyk-4, D1044.6, dgk-4, dna-2, dnsn-1, dock-11, dog-1, duo-1, duo-3, ecps-1, ect-2, efa-6, egl-45, emb-5, F26F2.7, F33E11.3, F41H10.3, F45F2.10, F54E12.2, fcd-2, gei-6,
gex-3, gla-3, gld-1, gld-4, glp-1, gsox-1, H04D03.2, H05L14.2, hcp-1, hcp-4, him-1, hrde-1, hrpu-1, hsr-9, htp-3, icp-1, ifet-1, imb-3, inpp-4B, ints-1, ints-2, isw-1, K05C4.4, K09D9.12, K11H3.4,
K11H3.8, K12D12.5, kin-4, klp-19, let-711, lex-1, lin-13, lin-36, lin-5, M04F3.5, M106.2, M116.5, mask-1, mat-1, mcd-1, mcm-2, mel-28, met-2, mip-2, mre-11, msh-6, mut-7, nefr-1, nemp-1, nmy-2,
nos-1, nos-3, npp-10, npp-14, npp-21, npp-3, npp-6, npp-7, npp-8, npp-9, nucl-1, par-3, par-4, parp-1, picd-1, pid-5, pig-1, pis-1, plk-1, pod-1, pold-1, pole-1, ppm-1.D, pqn-20, pqn-59,
prp-8, puf-10, R119.1, rbm-26, rcor-1, rga-3, rga-4, rha-1, rme-2, rmh-1, rnp-8, rod-1, rpn-2, rsa-2, sas-1, scc-1, scc-2, scc-3, sep-1, set-9, sftb-1, sin-3, slmp-1, smc-3, smc-4,
smc-6, smgl-2, snpc-4, snrp-200, spd-1, spd-5, spr-5, spt-5, sumv-1, T07C4.3, T19B4.5, T23H2.3, T24B8.7, taf-2, taf-6.2, tbcd-1, tim-1, top-2, top-3B, trr-1, uba-2, ubr-5, ubxn-3, ulp-2, usp-48,
vbh-1, W04A8.6, wago-1, wdr-5.3, wee-1.3, wve-1, xpd-1, xpf-1, xpo-1, Y35H6.3, Y41D4B.4, Y48A6C.1, Y48G1BL.5, Y48G1C.8, Y53C12A.11, Y53F4B.9, Y56A3A.16, Y57A10A.31, Y59A8B.21, Y65A5A.2, Y77E11A.7, Y82E9BR.2, ztf-20, zwl-1, zyg-9
